positive regulation of fatty acid beta-oxidation
Homo sapiens, Gene Ontology annotations

Any process that activates or increases the frequency, rate or extent of fatty acid beta-oxidation.

Identifier: GO:0032000
Synonyms: up regulation of fatty acid beta-oxidation; up-regulation of fatty acid beta-oxidation; upregulation of fatty acid beta-oxidation
Parent terms: is a regulation of fatty acid beta-oxidation; is a positive regulation of fatty acid oxidation; is a positive regulation of lipid catabolic process
Regulates: positively regulates fatty acid beta-oxidation
Aspect: biological process
Evidence codes: IDA direct assay; IEA electronic annotation; IMP mutant phenotype; ISS sequence or structural similarity; TAS traceable author statement

Genes annotated directly (10):
- CPT1A (carnitine palmitoyltransferase 1A): involved in, IEA
- IRS2 (insulin receptor substrate 2): involved in, IMP PMID:16814735
- PPARA (peroxisome proliferator activated receptor alpha): involved in, TAS PMID:16271724
- ABCD1 (ATP binding cassette subfamily D member 1): involved in, IMP PMID:23123468; ISS; IEA
- ABCD2 (ATP binding cassette subfamily D member 2): involved in, IDA PMID:10196381; IEA
- AKT2 (AKT serine/threonine kinase 2): involved in, IMP PMID:16814735
- MTLN (mitoregulin): involved in, ISS; IEA
- PLIN5 (perilipin 5): involved in, ISS; IEA
- TWIST1 (twist family bHLH transcription factor 1): involved in, IMP PMID:20007935
- IRS1 (insulin receptor substrate 1): involved in, IMP PMID:16814735
